Compound: BROMOPRIDE
Species: Homo sapiens
Database: Probes & Drugs

Targets (10):
- ACHE (acetylcholinesterase (Yt blood group)): biochemical pActivity 4.86
- ADRA2A (adrenoceptor alpha 2A): biochemical pActivity 5.31
- AMPC: biochemical pActivity 5.1
- CYP1A2 (cytochrome P450 family 1 subfamily A member 2): biochemical pActivity 5.0
- CYP2D6 (cytochrome P450 family 2 subfamily D member 6 (gene/pseudogene)): biochemical pActivity 5.3
- DRD1 (dopamine receptor D1): biochemical pActivity 5.12
- DRD2 (dopamine receptor D2): antagonist; drug target
- DRD3 (dopamine receptor D3): biochemical pActivity 7.87
- HTR1A (5-hydroxytryptamine receptor 1A): biochemical pActivity 5.41
- PTGS1 (prostaglandin-endoperoxide synthase 1): biochemical pActivity 4.66
